# L-cysteine transmembrane transporter activity

Organism: Macaca mulatta
Source: Gene Ontology annotations
Aspect: molecular function
Evidence codes: IBA biological aspect of ancestor; IEA electronic annotation

Enables the transfer of L-cysteine from one side of a membrane to the other.

Genes annotated directly (3):
- MFSD12 (major facilitator superfamily domain containing 12): enables, IEA; IBA
- SLC1A1 (solute carrier family 1 member 1): enables, IBA; IEA
- SLC1A2 (solute carrier family 1 member 2): enables, IEA

Identifier: GO:0033229
Parent terms: is a sulfur amino acid transmembrane transporter activity; is a neutral L-amino acid transmembrane transporter activity; is a L-amino acid transmembrane transporter activity
